Disease: Bardet-Biedl syndrome 16
Species: Xenopus tropicalis
Database: Alliance of Genome Resources disease annotations
Description: A Bardet-Biedl syndrome that has material basis in homozygous or compound heterozygous mutations in the SDCCAG8 gene on chromosome 1q43.
Identifier: DOID:0110138
Synonyms: BBS16
Parent terms: is a Bardet-Biedl syndrome
Evidence codes: IEA electronic annotation

Associated genes (1):
- sdccag8 (serologically defined colon cancer antigen 8): implicated via orthology, IEA based on SDCCAG8 (Hsa), Sdccag8 (Mmu)
